xylem, vascular system
Oryza sativa, Plant Cell Marker DataBase

Plant Ontology: PO:0005352
Tissue: vascular system

Markers, experimental evidence (6):
- HKT1;4 (probable cation transporter HKT7): PMID 32849692
- LOC4327757 (cation transporter HKT8-like): PMID 32664377
- LOC4331090 (phosphate transporter PHO1-2-like): PMID 32484878
- LOC4333615 (cation/calcium exchanger 1): PMID 29696032
- LOC_Os03g13160: PMID 20495379
- LOC_Os04g46940: PMID 24064929
